Organism: Homo sapiens
Source: Probes & Drugs

Targets (4):
- CYP2D6 (cytochrome P450 family 2 subfamily D member 6 (gene/pseudogene)): biochemical pActivity 5.95
- CYP3A4 (cytochrome P450 family 3 subfamily A member 4): biochemical pActivity 6.9
- ALDH1A1 (aldehyde dehydrogenase 1 family member A1): biochemical pActivity 6.25
- AMPC: biochemical pActivity 4.95

Compound: PD232679
